Organism: Drosophila melanogaster
Source: Gene Ontology annotations
Aspect: biological process
Evidence codes: IMP mutant phenotype

Genes annotated directly (3):
- put (punt): involved in, IMP PMID:22959350
- mav (maverick): involved in, IMP PMID:22959350
- Mad (Mothers against dpp): involved in, IMP PMID:22959350

Further genes annotated to more specific terms (44):
Abp1 Ank2 Arfip Arp2 Arp3 btl cac caz CG42638 cpb dlg1 gbb htl Med mir-219 mir-315 mir-8 mnb mTor nmo Octbeta2R Pak Pi3K92E Rac1 Rheb
RhoGAP68F RhoGAP92B rictor sax Sdc Sec8 simj Sin1 Smn Snx16 spas stau Synd tkv trio Trpml Vav wit wnd

GO term: positive regulation of neuromuscular junction development
Any process that activates or increases the frequency, rate or extent of neuromuscular junction development.
Identifier: GO:1904398
Synonyms: positive regulation of neuromuscular junction organization; up regulation of neuromuscular junction development; up regulation of neuromuscular junction organization; up-regulation of neuromuscular junction development; up-regulation of neuromuscular junction organization; upregulation of neuromuscular junction development
Parent terms: is a positive regulation of cellular component organization; is a regulation of neuromuscular junction development
Regulates: positively regulates neuromuscular junction development
Child terms with annotated genes: positive regulation of synaptic assembly at neuromuscular junction (45)
